postsynaptic density organization
Canis lupus familiaris, Gene Ontology annotations

A process that results in the assembly, arrangement of constituent parts, or disassembly of a postsynaptic density, a region that lies adjacent to the cytoplasmic face of the postsynaptic membrane at excitatory synapse.

Identifier: GO:0097106
Synonyms: post synaptic density organization; post-synaptic density organization; postsynaptic density organisation; PSD organization
Parent terms: is a postsynaptic specialization organization
Child terms with annotated genes: postsynaptic density assembly (8); postsynaptic density protein 95 clustering (3); maintenance of postsynaptic specialization structure (10)
Aspect: biological process
Evidence codes: IEA electronic annotation

Genes annotated directly (1):
- TMEM108 (transmembrane protein 108): involved in, IEA

Further genes annotated to more specific terms (18):
C1QL2, C1QL3, CADM1, CSMD2, DLG1, DLG3, LRRC4, NLGN1, NLGN2, NRXN2, NRXN3, PRICKLE1, RAPSN, SHANK1, SHANK3, SYNGAP1, TANC2, ZDHHC12
